Organism: Mus musculus
Source: miEAA, GO Annotations indirect mature

microRNAs (25):
- mmu-let-7b-5p
- mmu-miR-467f
- mmu-miR-743b-3p
- mmu-miR-466f-3p
- mmu-miR-541-5p
- mmu-miR-466e-5p
- mmu-miR-1198-5p
- mmu-miR-466l-5p
- mmu-miR-466p-5p
- mmu-miR-466d-5p
- mmu-miR-9-5p
- mmu-miR-466i-5p
- mmu-miR-466k
- mmu-miR-466i-3p
- mmu-miR-362-3p
- mmu-miR-511-3p
- mmu-miR-743a-3p
- mmu-miR-329-3p
- mmu-miR-149-5p
- mmu-miR-1187
- mmu-miR-466a-5p
- mmu-miR-466q
- mmu-miR-34b-5p
- mmu-miR-1b-5p
- mmu-miR-669c-3p

microRNA set: RIG-I binding (GO:0039552)
